RIBR
Caenorhabditis elegans, WormBase anatomy annotations

Ring interneuron

Identifier: WBbt:0003942
Parent terms: is a lateral ganglion right neuron; is a RIB; is a head neuron

Genes expressed here (25):
- acr-16 (Acetylcholine receptor subunit alpha-type acr-16): WBPaper00028761
- aptf-1 (Transcription factor aptf-1): WBPaper00044407 | enriched, WBPaper00061340
- cho-1 (High-affinity choline transporter 1): WBPaper00049020; WBPaper00060815
- coel-1 (Tubulin-specific chaperone cofactor E-like protein): WBPaper00044287
- dop-1 (Dopamine receptor 1): uncertain, WBPaper00006389
- dop-5 (G-protein coupled receptors family 1 profile domain-containing protein): WBPaper00050525
- dop-6 (G-protein coupled receptors family 1 profile domain-containing protein): WBPaper00050525; WBPaper00060815
- egl-4 (cGMP-dependent protein kinase;cGMP-dependent protein kinase egl-4): WBPaper00005774
- flp-20 (FMRF-Like Peptide): WBPaper00024197
- glr-4 (GLutamate Receptor family (AMPA)): WBPaper00004567; WBPaper00060815 | enriched, WBPaper00061340
- mgl-3 (G-protein coupled receptors family 3 profile domain-containing protein): WBPaper00032082
- oig-1 (Immunoglobulin domain-containing protein oig-1): WBPaper00060815 | enriched, WBPaper00061340
- rig-6 (Contactin rig-6): WBPaper00033047 | enriched, WBPaper00061340
- ser-4 (G-protein coupled receptors family 1 profile domain-containing protein): WBPaper00006180; WBPaper00062573 | enriched, WBPaper00061340
- snf-11 (Transporter): WBPaper00050266
- sto-3 (Stomatin-3): WBPaper00049336 | enriched, WBPaper00061340
- tax-6 (Serine/threonine-protein phosphatase 2B catalytic subunit): WBPaper00005148
- unc-17 (Vesicular acetylcholine transporter unc-17): WBPaper00049020
- unc-25 (Glutamate decarboxylase;Glutamate decarboxylase 1): WBPaper00050266
- unc-29 (Acetylcholine receptor subunit beta-type unc-29): WBPaper00042229
- unc-46 (Lysosome-associated membrane glycoprotein 5): WBPaper00050266; WBPaper00060815 | enriched, WBPaper00061340
- unc-47 (Vesicular GABA transporter): WBPaper00050266 | enriched, WBPaper00061340
- unc-9 (Innexin;Innexin unc-9): WBPaper00034741 | enriched, WBPaper00061340
- zag-1 (Zinc finger E-box-binding homeobox protein zag-1): WBPaper00055360; WBPaper00060123
- zig-5 (Zwei Ig domain protein zig-5): WBPaper00005064 | enriched, WBPaper00061340

Genes expressed here: WBPaper00060123 (12):
ceh-100 ceh-21 ceh-30 ceh-38 ceh-39 ceh-41 ceh-44 ceh-74 ceh-82 ceh-88 ceh-89 nsy-7

Genes expressed here: WBPaper00060123 | enriched, WBPaper00061340 (4):
ceh-32, ceh-48, ceh-58, ttx-1

Genes expressed here: WBPaper00060815 (6):
dop-2 glr-1 gpc-1 lgc-56 ser-2 unc-8

Genes expressed here: enriched, WBPaper00061340 (284):
far-1, scd-2, Y6B3B.7, acr-3, nlg-1, F14B6.2, C10A4.3, plc-1, lgc-47, ceh-45, unc-1, R04A9.1, unc-38, cfz-2, dmsr-8, C15H9.9, tpan-1, Y51H7BR.8, K03H6.5, H35B03.1, W10C4.1, math-1, fip-2, ric-3, C18D1.2,
nlp-68, slc-17.1, egl-8, cysl-1, Y32H12A.6, trp-1, sri-5, shw-3, M163.11, tyra-3, ptr-5, F29A7.4, dmsr-4, idpp-6, C08G9.1, glr-5, dyf-7, pqn-15, pghm-1, C13A2.12, lin-5, unc-7, sbt-1, Y11D7A.7, F32B4.5,
C08F1.8, K10C8.4, tent-5, ten-1, F42G8.8, nlp-53, ndx-1, fox-1, ceh-6, frpr-13, F09C6.10, jkk-1, hot-1, tbc-18, unc-41, mfsd-8.5, ZC434.8, abts-1, cah-4, cca-1, T10B10.4, unc-53, jnk-1, T21B4.15, lin-2,
F01D4.5, lgc-4, parn-1, mcp-1, gipc-1, C29H12.6, rig-5, iglr-1, calf-1, pmr-1, Y106G6G.2, far-2, unc-77, fbxc-20, K02E10.5, fem-1, tsp-14, pdf-1, F32D8.15, lgc-10, efn-4, pdl-1, K01A12.2, F55D12.1, vhp-1,
nlp-101, Y42A5A.1, bath-26, ZK470.1, B0001.7, soem-1, W06A11.4, F54E4.3, ZC581.9, ppm-1.H, lgc-53, mgl-1, mfsd-6, gnrr-4, lin-24, Y57G11C.22, Y54E10BL.3, cal-4, ZK287.1, tbc-7, nlf-1, F40F8.1, twk-17, C31H5.5, lag-1,
F52B10.3, evl-18, ocr-3, Y113G7A.16, acy-1, dyc-1, C05D12.7, T21D9.2, T06F4.1, rgs-6, znf-474, C54G6.3, mans-2, F58A3.3, T10B5.4, hlh-26, T02E1.8, acr-8, ccdc-149, sipa-1, pei-1, C25E10.16, ida-1, ptrn-1, R04E5.7,
madd-4, molo-1, nlp-6, sphr-1, eva-1, aptf-2, snt-4, lfi-1, grk-2, C14A11.6, ser-5, zim-2, T19D7.5, max-1, bath-24, F36H1.11, rskn-1, AH9.6, Y66D12A.6, ric-19, lron-3, C54E4.1, C04E7.3, dog-1, F15G9.1,
flcn-1, F27C1.4, syg-1, glc-2, C17C3.15, npr-42, mpz-1, tsp-20, his-66, hsd-2, F32D1.3, Y59C2A.1, egl-21, nssp-60, Y73F8A.5, unc-80, cdka-1, F49H12.3, rimb-1, K09F6.13, W05H12.1, frm-8, gpc-2, unc-69, F38B6.6,
F52D1.2, dhs-17, cla-1, H01G02.3, lgc-40, T05B11.7, ZC15.10, sqr-1, lido-15, Y34D9A.8, oac-22, vamp-8, ntc-1, unc-24, Y43F8C.3, Y67A10A.7, W05E10.5, K08C9.5, pgal-1, C01H6.3, stg-2, arr-1, pcdr-1, F43D2.6, ZK1098.3,
cest-26, rab-19, fbxa-141, tyra-2, unc-30, Y57G11C.5, F22B5.4, jac-1, F28E10.1, str-125, frpr-18, glb-4, par-5, unc-104, C35E7.4, sad-1, shw-1, F36H9.7, C17H12.12, T04A8.18, casy-1, tre-3, ZK813.4, flp-9, oxy-5,
D2023.1, abts-3, Y37H2A.18, K01A12.4, C54D10.3, F49C5.10, F09A5.2, F45E1.1, avr-15, C54D10.5, gpr-158, trpl-2, C55C3.8, ZC434.9, nrsn-1, lron-15, M04B2.7, unc-18, C05C12.6, srx-7, F57B7.2, Y53H1C.3, T22E5.6, srx-45, K05C4.9,
nssp-84, dop-4, F53C3.4, fbxa-137, unc-79, ptl-1, F21D9.2, B0198.3, F10E7.9
